# axial mesoderm

Organism: Mus musculus
Source: Alliance of Genome Resources curated wild-type expression
Aspect: anatomical structure
Further genes annotated only to more specific terms: 319

Genes expressed here (9):
- Cfc1 (cryptic, EGF-CFC family member 1): (TS11, RNA in situ) PMID:11327798
- Efnb1 (ephrin B1): (TS20, RNA in situ) PMID:24056079
- Foxa2 (forkhead box A2): (TS13, RNA in situ) PMID:8837770; (TS15, knock-in reporter) PMID:8069910; 2 more
- Gpc6 (glypican 6): (TS19, RNA in situ) PMID:10480909
- Gsc (goosecoid homeobox): (TS11, RNA in situ) PMID:22186731
- Ovol2 (ovo like zinc finger 2): (TS12, knock-in reporter) PMID:16423343
- Shh (sonic hedgehog signaling molecule): (TS13, RNA in situ) PMID:22007134; (TS13, RNA in situ) PMID:12397106; 2 more
- T (brachyury, T-box transcription factor T): (TS12, RNA in situ) PMID:8069909; (TS13, RNA in situ) PMID:21554866; 1 more
- Trpv4 (transient receptor potential cation channel, subfamily V, member 4): (TS20, knock-in reporter) PMID:33620083

Identifier: EMAPA:37258
Parent terms: is a embryo mesoderm
Child terms with annotated genes: chordamesoderm (325); prechordal mesoderm (6)
